microRNA set: MHC class I protein complex assembly (GO:0002397)
Species: Mus musculus
Database: miEAA, GO Annotations indirect mature

microRNAs (16):
mmu-miR-1195, mmu-miR-298-5p, mmu-miR-3082-5p, mmu-miR-3089-5p, mmu-miR-3097-3p, mmu-miR-3473d, mmu-miR-3474, mmu-miR-466g, mmu-miR-509-5p, mmu-miR-665-3p, mmu-miR-674-5p, mmu-miR-709, mmu-miR-717, mmu-miR-759, mmu-miR-804, mmu-miR-876-5p
